# Vaccinia virus ankyrin-like protein

Organism: Homo sapiens
Source: Enrichr library Virus-Host PPI P-HIPSTer 2020
Set type: human proteins that interact, or are predicted to interact, with a virus or viral protein
Resource: http://phipster.org/

Genes (404):
GRK1, ASB13, PRKG2, SUMO2, PPP1CA, MAP3K13, OSTF1, BCL3, TUBB8, ATM, NEK4, NOTCH4, PSMD10, CSNK1D, ANKRD20A2P, ANKFN1, REL, ANKRD26P1, MAPK14, UBD, CASP5, CASP9, FN1, AGAP1, CASP2,
SOWAHC, ESPNL, ANKRD52, ANKMY1, PPP1R12A, MIB1, ANKRD1, ACAP3, ASB9, ANKRD26, RPS6KA1, ASAP3, ANKEF1, CDKN2D, ANKRD2, FEM1B, ANKDD1B, ANKRD20A1, PRKCI, HIPK4, ANKRD35, ANKS4B, PSMD4, ANKRD30B, CASP8,
ASB11, TUBB4B, DDR2, RBPJ, ABTB2, GSK3B, TANC2, PRKACA, ANKRD31, HACE1, CLIP3, NFKBIL1, A8MYG8, POTEG, ANKRD27, POTEB2, PPP1R13L, ANKRD20A5P, ANKRD53, KANK2, GPANK1, RELA, LIMS2, SLF1, TRPC4,
GLS2, TRPC6, PRKCD, RPS6KA4, DYRK4, PLK2, ABTB1, PLK3, ANKRD22, CLIP4, UACA, ANKRD18A, FYN, DZANK1, TUBA1A, UBC, TP53, GIT1, ASB18, ACAP2, TUBA1B, INVS, CASP3, ANKS1A, TRPC1,
GIT2, KRIT1, ANKRD23, ASB10, ANKRD13B, LRRK1, ASB2, ANKS3, DAPK3, TNNI3K, ANKRD13C, PPP1R12B, ASB1, PPP1R12C, CDK5, RAI14, MSN, ASB16, ASB12, EGFR, ANKLE1, PHKG2, KIDINS220, ANKFY1, ASB5,
PRKCA, DCLK3, ANKRD61, PDPK2P, MAP3K1, MAPK3, MAST3, CASKIN2, BCOR, ASAP2, PPP1R13B, CSNK1A1, NFKBID, EHMT1, CCDC144A, TRPA1, ASB4, TUBB2A, PRICKLE2, POTEA, ESPN, DAPK1, ANKRD34B, SIK1, ANKRD39,
FEM1A, ANKRD34A, CDK4, MAST4, NFKBIA, FANK1, ASAP1, ANKRD17, CDKN2A, AGAP4, PRKCQ, IRAK2, IRAK1, Q5SRD3, CASP14, AGAP3, CDK9, ANKRD36B, ANKRD24, CDC42BPG, DYRK1A, CTNNB1, ANKRD9, A8MQB9, KANK1,
NOTCH3, RNASEL, ANKRD54, ANKRD28, YWHAH, ANKRD49, IBTK, GRK2, POTEF, AGAP7P, SQSTM1, ANKRD12, TUBA4A, TUBB, ZDHHC13, ANKS1B, TRPV6, AURKC, PRKACB, ANKDD1A, RIPK4, ANKRD66, PAK2, CDKN2C, PPP1R27,
GABPB1, CASP7, STAT1, POTEI, BAG3, ANKK1, ANKRD13A, DGKI, LRRK2, MIB2, TUBA1C, TP53BP2, ELK3, ANKRD63, SOWAHD, POTEE, CDK11B, TUBB6, AGAP2, CAMTA1, ANKRD16, ASB7, TRPC5, SFN, SOWAHA,
PPP1R16A, MAP2K5, ANKRD20A3P, SRC, SNCAIP, PLK1, PDPK1, ANKRD6, RPS3, CASP4, AKT1, USH1G, YWHAZ, POTEM, ANKRD36C, ETS1, GLS, ASB3, CDK7, HSPA4, NFKBIE, ANKS6, ASB8, STK25, CDK11A,
SHANK3, ASZ1, Q5T2P9, ANKRD36, BRCA1, RFXANK, HECTD1, KALRN, PHKG1, ERBB2, TRPV5, SIK3, GRK6, STK32C, ILK, TRANK1, ACBD6, NRARP, ANKRD65, YWHAE, CDK1, ANKRD20A4P, ANKRA2, NFKBIZ, SUMO1,
CDKN2B, PRKY, ANKRD37, MYO16, ANKRD33B, PIK3AP1, CASKIN1, OSBPL1A, TAP2, ANKRD30BL, RPS6KC1, PRKCH, CAMTA2, GRK5, TEX14, CSNK2A1, ANK2, POTEH, ANKRD10, MPHOSPH8, CLPB, STAT3, YWHAB, ANKAR, ANKRD42,
TRIM28, NFKBIB, PSKH1, ANKRD46, ASB15, POTED, NUDT12, SBK2, ANKLE2, MAP4K1, NOTCH1, CTTNBP2, ANKRD11, CLK4, CDK6, ANKHD1, MAPK1, ASPG, PIK3R1, KANK4, ANKZF1, APP, POTEC, STK17A, ERBB3,
SHANK1, ANKIB1, ETS2, PPP1R16B, CDK2, ZDHHC17, BARD1, ARHGEF28, ANKRD7, MTPN, FEM1C, ASB6, ANKRD29, ERF, CASP1, ANK3, ANKRD34C, ANKRD44, AGAP11, DGKZ, PNCK, ACAP1, ASB14, MAPK4, TANC1,
MAPK8, POTEB, NEK10, ANKMY2, PRKAA1, MAP3K6, MELK, POTEJ, EP300, TUBB4A, PRKACG, ANKRD55, EHMT2, ANKRD20A8P, GRB2, ERBB4, KANK3, YWHAG, VARS1, TNKS, BCORL1, ANKRD33, ESR1, ETV5, ANKRD60,
STK24, NFKB1, ANKRD18B, ANKRD50, LATS1, RAD23B, ANKRD30A, GABPB2, ANKRD40, TNKS2, PPP1CC, BANK1, ANKRD62, DYRK2, TSSK3, ANK1, PRKG1, CDKL1, PRICKLE1, ABTB3, NOTCH2, NFKB2, TUBB2B, PLA2G6, TRIB3,
YWHAQ, AGAP5, TONSL, ANKRD19P
